Organism: Homo sapiens
Source: Enrichr library Rare Diseases AutoRIF ARCHS4 Predictions
Set type: genes associated with a disease
Resource: https://amp.pharm.mssm.edu/geneshot/

Genes (200):
EPN1, PAH, RP5-966M1.6, PLEKHM2, PROC, MST1, EPHX1, ZSWIM8, UROC1, CAPN15, CSNK1G2, REXO1, FBXL19, PRKCSH, ACIN1, NCOR2, PRR12, KIF1C, F11, C4BPA, GRINA, DCAF15, ANAPC2, ATN1, RRBP1,
DPYS, TDO2, MGAT4B, STRN4, PNPLA6, TMEM259, PCYT2, ITIH1, SEC16A, MOGS, NDST1, CNOT3, FGL1, FURIN, F9, SLC22A1, MAN1B1, NPLOC4, PPP6R2, HPD, GAK, SLC2A2, ERF, CARM1, RUSF1,
PC, DUS1L, SLC12A4, ABCB11, CHERP, SCAF1, HDLBP, CFHR5, ATXN7L3, INPPL1, SDF4, LDHD, BTBD2, DNM2, C3P1, PKD1P1, APH1A, HSD17B6, ANGPTL3, ADH6, RXRA, AKT1, PTBP1, ALB, H6PD,
PCNX3, FGB, SBF1, SLC4A2, ACSM5, FTCD, FBRS, CLUH, CERS2, AFM, PTPN23, SENP3, CIC, SETD1A, SLC25A10, COL18A1, RNF40, PPP6R1, ARFGAP1, ASGR2, CDC42BPB, FGA, PHRF1, AMDHD1, CLCN7,
CAPNS1, ADH1A, TAOK2, INTS1, AMBP, TRAF7, CYP2C9, PRRC2A, PIEZO1, SLCO1B1, AP3D1, MAZ, ZC3H7B, PPP1R12C, MBL2, F7, ATXN2L, P4HB, TMEM250, NFE2L1, APOA5, CLPTM1, SRRM2, GANAB, SLC2A4RG,
SCRIB, C9, ORM2, SMG5, NUMA1, ITIH4, U2AF2, TRIM28, NUCB1, AGPAT3, LONP1, HNRNPL, SYMPK, NACC1, SLC25A47, PLG, APOH, INF2, C8B, ZNF865, EEF2, BAG6, SEPTIN9, SEC61A1, MINK1,
TMEM63B, EIF4G1, DVL1, GCN1, NELFB, CPB2, HPR, RP11-958N24.1, NEURL4, MAT1A, ANKRD52, AKT1S1, UPF1, F2, CYP4A11, SF3A2, SRCAP, KDM5C, CYP2E1, MTND4P20, TNRC18, GNB2, ZNF768, PLXNB2, SLC39A7,
AGXT, POR, TBC1D9B, CFHR2, C8A, SLC38A10, C4A, CFHR4, NOP9, SERPINF2, GAA, WDR81, ALDH4A1, CYP2C8, HNRNPUL1, KHSRP, SUPT6H, LRP5, OGFR, ORM1, CENPB, HPX, ITIH3, PTPA, RPTOR

Gene list: Caudal regression syndrome
